# N-acetylgalactosamine 4-O-sulfotransferase activity (GO:0001537)

Organism: Homo sapiens
Source: miEAA, GO Annotations indirect mature

microRNAs (31):
hsa-miR-1-3p hsa-miR-106a-5p hsa-miR-124-3p hsa-miR-135b-3p hsa-miR-147a hsa-miR-17-5p hsa-miR-185-5p hsa-miR-186-5p hsa-miR-193b-3p hsa-miR-2355-5p hsa-miR-3185 hsa-miR-335-5p hsa-miR-4306 hsa-miR-4644 hsa-miR-4719 hsa-miR-574-5p hsa-miR-6125 hsa-miR-6507-3p hsa-miR-6510-5p hsa-miR-6731-5p hsa-miR-6761-5p hsa-miR-6783-5p hsa-miR-6818-5p hsa-miR-6824-5p hsa-miR-6825-5p
hsa-miR-6867-5p hsa-miR-7106-5p hsa-miR-7154-3p hsa-miR-8085 hsa-miR-92a-3p hsa-miR-98-5p
